Disease: nonprogressive cerebellar ataxia with mental retardation
Species: Danio rerio
Database: Alliance of Genome Resources disease annotations
Description: An autosomal dominant cerebellar ataxia that is characterized by early onset of nonprogressive cerebellar ataxia, developmental delay, intellectual impairment and cerebellar atrophy, and has material basis in autosomal dominant inheritance of mutation in the CAMTA1 gene.
Identifier: DOID:0050998
Synonyms: CAMTA1-related condition; CAMTA1-RELATED DISORDERS; CANPMR; CECBA; CEREBELLAR DYSFUNCTION WITH VARIABLE COGNITIVE AND BEHAVIORAL ABNORMALITIES; NONPROGRESSIVE CEREBELLAR ATAXIA WITH INTELLECTUAL DISABILITY
Parent terms: is a intellectual disability; is a autosomal dominant cerebellar ataxia
Evidence codes: IEA electronic annotation

Associated genes (2):
- camta1a (calmodulin binding transcription activator 1a): implicated via orthology, IEA based on CAMTA1 (Hsa)
- camta1b (calmodulin binding transcription activator 1b): implicated via orthology, IEA based on CAMTA1 (Hsa)
